# KAT7 (lysine acetyltransferase 7)

Organism: Homo sapiens
Source: ChEA3 tissue library, lymphatic
Content: genes co-expressed with the factor in samples of this tissue

Co-expressed genes (300):
ZNF292, HELZ, LRRTM4, SLC3A1, CTD-2521M24.4, OR7E94P, PPIL6, MMS22L, ATAD2B, SHPRH, INPP5B, BCAS2P2, CRYBB2P1, FAM120B, RP11-123C21.2, RP11-254B13.4, RP11-449H3.3, RP11-526D8.11, TMPPE, LATS1, RP3-499B10.3, SLC24A2, METTL22, RP11-307A17.2, SCYL3,
ZNF121, SCAPER, STK31, NPAT, RBFOX3, KLHL28, MAML1, ATF7IP, PRSS40A, RP11-454F8.2, CDH8, TAPBP, MOB3A, TBC1D31, ZKSCAN3, DCDC1, RAPGEF6, THAP12P9, GALR1, SLC25A40, WDFY2, PARP11, RP11-111M22.2, HARBI1, TAMM41,
AK9, TMEM229B, ZSCAN25, IL2RG, PTPN4, CRACR2A, VTI1A, AF111168.1, POU6F2, CLNK, SSBP2, THAP5, AC008565.1, TMEM40, POU5F2, MEIOC, RP11-705C15.2, NUTM2G, HTN3, FUT8, UEVLD, PAK2, TMEM67, SH3BGRL3, EMSY,
CEP135, SPIN3, EMBP1, ACSBG1, KMT2C, ZNF574, AC073333.1, ZNF460, VRK3, ZBTB16, AC063976.7, TDRD12, PTGDR, SH2D1B, PCDHB1, ARSK, AC092881.1, PRAM1, GSTT4, SUCLG2P4, TOX4, RP11-364B6.2, PDE11A, ACP6, SMAP1,
BCAS1, RP11-16E23.4, SPDYE21, KIT, ACTR3C, RP11-849H4.2, RP11-402J7.2, B3GAT2, SLFN12L, FLJ42102, RP11-217O12.1, CA6, CEP43, CRLF3, GIT2, HCFC1, SF3A3P2, PLD6, MTCO1P11, MOGAT3, CDC14A, OLA1P3, UBOX5, GUSBP5, TIAM1,
ZFP36L1, GPR174, ATP5MGL, AC008072.1, TSSC2, TYW5, PPP5D1P, SRCAP, MTND5P2, RP3-497J21.1, TEC, NHLRC2, CRB1, RP5-867C24.1, BCOR, LDHAL6CP, ZNF677, CNOT9, LINC02898, USP9YP3, MINAR2, LLNLF-187D8.1, ZNF674, CENPL, MARCKSL1P2,
ADARB2, CCDC91, OR4A14P, ATF7IP2, HYAL4, ADAM1B, ALG11, TXK, DMTF1, RP11-295B17.6, YWHAEP7, CYP4F8, ZNF16, MTCO3P21, ARHGAP15, KRT18P31, MAML2, TBCK, SPATA1, YWHAQP5, TOGARAM2, HNRNPMP1, SPN, DDHD1, JARID2,
E2F3P1, RP5-1000K24.2, ZBED6, CASP2, NCOA2, TRGV9, AIPL1, FYTTD1, ZNF430, TMEM78, CTD-2542C24.2, BTBD7P1, C5orf58, LRRC69, RP4-742C19.12, RNF168, ZNF445, TSPYL4, OPRM1, TADA1, RTKN2, YAF2, SEC22A, CD96, TUBGCP4,
INGX, DPF2, KIAA0825, SYNRG, POLH, ZNF687, WFDC11, UCP2, RGR, IPCEF1, CYP20A1, MRPL48, SPATA17, PCDHA5, AQR, C10orf67, BMAL1, RUNX2, AC016712.1, NME6, TMEM156, RP11-393I2.2, MGAT4C, RPL7L1P10, CTC-287O8.1,
STK17B, ANKRD44, AC074019.2, KHDC1, ZNF654, ABHD13, UPK3BP1, RP11-667M19.9, AC012513.4, RP11-586D19.1, RP11-2I17.1, RP11-483G21.3, TMPRSS11BNL, PDE6A, TMEM216, IL4I1, AC013264.1, TCP11L1, ANKRD27, TOX, CHRNB1, KIF6, ACTG1P14, YWHAZ, CCNDBP1,
RP11-44D5.1, KMT2E, SLC14A2, TTC31, EPS15P1, ADAMTSL3, AK3P5, ABITRAM, LIF, TRGC1, ZCCHC4, GPR68, NEK10, ASB8, SCML4, USP8, BMP8B, CATSPER2P1, ZNF543, MTRNR2L7, CCDC90B, ZNF407, IZUMO2, STN1, TAF3,
CDKL1, CHP2, TM4SF20, RPS6KA5, TTC17, KNOP1P2, ANKRD45, IFNL1, NBR2, PLEKHA3, SPC25, SLC5A5, IFITM1, REV3L, LIN52, LCTL, RAB11FIP1P1, ZNF66, BNIP3P28, ARHGAP42P5, TRDC, RP11-667K14.8, RP11-687F6.4, CCDC97, DNAJC16
